microRNA set: MIXL1
Species: Homo sapiens
Database: miEAA, miRTarBase mature

microRNAs (46):
hsa-miR-4775, hsa-miR-4433a-3p, hsa-miR-520c-3p, hsa-miR-4722-5p, hsa-miR-93-5p, hsa-miR-4433b-3p, hsa-miR-590-3p, hsa-miR-520g-3p, hsa-miR-372-3p, hsa-miR-6807-5p, hsa-miR-20a-5p, hsa-miR-20b-5p, hsa-miR-520a-3p, hsa-miR-17-5p, hsa-miR-6804-3p, hsa-miR-302b-3p, hsa-miR-106b-5p, hsa-miR-4663, hsa-miR-106a-5p, hsa-miR-6511b-5p, hsa-miR-186-3p, hsa-miR-5186, hsa-miR-8055, hsa-miR-520e-3p, hsa-miR-302e,
hsa-miR-8077, hsa-miR-520d-3p, hsa-miR-6811-5p, hsa-miR-3130-3p, hsa-miR-145-5p, hsa-miR-519d-3p, hsa-miR-373-3p, hsa-miR-4252, hsa-miR-7160-5p, hsa-miR-526b-3p, hsa-miR-302c-3p, hsa-miR-1286, hsa-miR-520h, hsa-miR-873-5p, hsa-miR-150-5p, hsa-miR-302d-3p, hsa-miR-512-3p, hsa-miR-129-5p, hsa-miR-500a-3p, hsa-miR-302a-3p, hsa-miR-520b-3p
